# REST GM12878 HG19

Organism: Homo sapiens
Source: ChEA3, ENCODE ChIP-seq library
Content: genes bound by the factor in one ENCODE ChIP-seq experiment

Putative targets (1077):
ABCB6, ABHD2, ABLIM2, ACD, ACP2, ACSL6, ACTB, ACTG1, ACTL6B, ACTR3, ACVR1, ACYP1, ADCYAP1, ADO, AGAP2-AS1, AGPAT5, AKIRIN1, AKIRIN2, ALG2, ALK, ALKBH6, AMACR, AMER2, AMER3, ANK1,
ANKHD1, ANKHD1-EIF4EBP3, ANKRD13B, ANKRD29, ANKRD34C, ANKRD37, ANKS3, ANP32E, ANXA5, AP1G1, AP3B2, APBB1, ARF4, ARF6, ARID1A, ARPC5L, ARRB1, ASCL4, ASH1L, ASPHD1, ATF4, ATP1A1, ATP6V0A1, ATP6V1B2, ATP6V1D,
ATPSCKMT, AZI2, B2M, B9D1, BABAM2, BARHL1, BBC3, BDNF, BEX1, BHLHE40, BICDL1, BMS1, BPIFA4P, BRINP1, BSN, BSN-DT, BSX, BTF3, BTG1, C2CD3, C2CD4A, C2CD5, CA10, CABP1, CACNA1B,
CACNG2, CACNG3, CADPS, CALB1, CALCOCO2, CALM1, CALM2, CAMK2N2, CAMKV, CAPRIN1, CARMIL3, CARTPT, CASD1, CASKIN2, CBLN1, CBX3, CCDC107, CCDC159, CCDC59, CCDC6, CCNL1, CCT2, CCT5, CD55, CD70,
CD74, CDH2, CDH22, CDK13, CDK5R1, CDK5RAP1, CDKN2B, CEACAM18, CELF3, CELF4, CELF6, CELSR3, CEMIP, CENPB, CEP350, CEP95, CFLAR, CHAT, CHCHD4, CHGA, CHGB, CHKA, CHPF, CHRNB2, CIAO2A,
CKMT1A, CKMT1B, CLDND1, CLEC10A, CLK1, CLTC, CLUH, CLVS1, CMAS, CNGA3, CNOT9, CNPY4, CNRIP1, CNTN2, CNTNAP2, CNTNAP5, COG4, COL1A2, COL5A3, COQ6, CPEB4, CPLX1, CPLX2, CPLX3, CPNE1,
CPNE4, CPNE9, CRH, CRIP2, CRMP1, CRTC1, CRY2, CRYBA2, CSKMT, CST6, CTNNA2, CTNNB1, CTXN2, CYB5R4, CYP4F30P, CYP4F35P, CYP51A1, DALRD3, DAPK3, DBI, DBX1, DCAF13, DDI1, DDX1, DDX25,
DDX28, DDX39B, DDX5, DDX50, DDX55, DDX6, DENND1A, DHX38, DIABLO, DIRAS1, DISP2, DISP3, DKK3, DNAJA1, DNAJB11, DNER, DNMT3A, DNTTIP2, DOCK10, DPH2, DPM1, DPP10, DPYSL2, DPYSL4, DRD2,
DRD3, DRG2, DUS2, DUSP2, DUSP22, DUT, DVL3, DYNLL2, EBF1, ECSIT, EDEM1, EEF1A1, EEF1AKMT3, EEF2, EFCAB7, EFNB1, EGR4, EHD1, EIF2B5, EIF2D, EIF2S1, EIF3A, EIF4A1, EIF4A2, EIF4E,
EIF4E2, EIF4G2, EIF5, EIF6, ELAVL3, ELMOD3, ELOVL2, EMC1, EML2, ENO1, ENO1-AS1, ENOX1, ENPP1, EPAS1, EPC2, EPHA10, ERCC6L2-AS1, ERH, ERVK13-1, EXOSC3, FAM161B, FAM225A, FAM225B, FAM226A, FAM226B,
FAM24A, FAM53C, FAM78B, FAM89A, FARSA, FBLL1, FBXL15, FBXL16, FCMR, FERD3L, FGD2, FGF12, FGF18, FGF7P3, FGF7P6, FNBP1, FOXN4, FSTL4, FSTL5, FTL, FUS, GABARAPL2, GABBR2, GABPB1, GABPB1-IT1,
GABRA1, GABRB3, GABRD, GABRG2, GAD2, GADD45A, GADD45B, GALNT9, GAREM2, GARS1, GCAT, GCM2, GDAP1, GDAP1L1, GEMIN8P4, GET4, GFI1B, GFM1, GHSR, GJA10, GJD2, GLIDR, GLRA1, GLRA2, GLRA3,
GLS2, GNAO1, GNG4, GNPAT, GOLGA2, GOLGA7B, GP1BA, GPC5, GPHN, GPR135, GPR158, GPR26, GPR35, GPR6, GPR78, GPRC5A, GPRIN1, GPS2, GRIA2, GRID1, GRIN1, GRIN2A, GRIN3A, GRM1, GRM2,
GRM4, GRM5, GSX1, GTF2A1, GTF2B, GTF3C3, GTF3C6, GUCY1A2, H1-4, H2BC5, H3-3B, H4C16, HAUS7, HBA2, HCFC1, HCN1, HCN2, HCN3, HDAC3, HDAC6, HES1, HES3, HEXD, HEXIM1, HHATL,
HIC1, HIRA, HMGN2, HNF1A, HNRNPA2B1, HNRNPA3, HNRNPD, HNRNPH3, HNRNPK, HPCA, HPCAL4, HPS4, HRH3, HS3ST2, HSBP1, HSP90AA1, HSP90AB1, HSPA1L, HSPA6, HSPA7, HSPD1, HSPE1, HSPE1-MOB4, HTR1A, HTR5A,
IBA57, ID2, IER5, IGHMBP2, IL10RB, IL18BP, IL9, INA, INPP5D, INSM2, INTS6, IPO13, IQSEC3, IRF1, IRF4, IRF9, IST1, ITGB3BP, ITIH1, JAK1, JKAMP, JUNB, KANSL2, KCNB1, KCNC1,
KCNC2, KCNH4, KCNH6, KCNH7, KCNH8, KCNJ6, KCNK12, KCNK3, KCNMA1, KCNS2, KEAP1, KIAA0319L, KLF6, KLHL2, KLHL20, KLHL35, KLHL7, KMT2A, KMT2E, KMT2E-AS1, KRT10, KRT33A, KRT36, L1CAM, LAMB3,
LAMP1, LAMP5, LAP3, LATS1, LCP1, LDHA, LETMD1, LGR5, LHFPL4, LHFPL5, LHX3, LIAS, LIMD2, LIN28A, LIN54, LINC00273, LINC00485, LRCH1, LRIT2, LRP11, LRP6, LRRC24, LRRC37A3, LRRC40, LRRK1,
LRSAM1, LYPLA2, MAD2L1, MADD, MALAT1, MANEAL, MAPK11, MAPK7, MAPK8IP1, MAPK8IP2, MARCHF11, MARCHF4, MATCAP1, MB21D2, MCEE, MCL1, MCM8, MCU, MDH2, MEF2D, MEIG1, METAP2, METTL1, METTL5, MEX3B,
MFSD11, MFSD12, MGAT2, MGAT5B, MIR1224, MIR124-2, MIR124-3, MIR1245A, MIR1245B, MIR1253, MIR1257, MIR1292, MIR132, MIR133B, MIR142, MIR184, MIR191, MIR212, MIR3175, MIR3615, MIR3648-1, MIR3649, MIR3912, MIR3913-1, MIR3913-2,
MIR425, MIR4462, MIR4519, MIR4523, MIR4754, MIR4772, MIR575, MIR636, MIR663A, MIR7-3, MIR7-3HG, MIRLET7I, MMP24, MNAT1, MOCS3, MORN1, MPHOSPH10, MRPL16, MRPL20, MRPL21, MRPL35, MRPL39, MRPL40, MRPL44, MRPL58,
MRPS16, MRPS23, MRTO4, MST1, MST1P2, MT1DP, MTERF3, MTF2, MTMR1, MX2, MYL12A, MYLIP, MYO1A, MYO1D, NAA38, NAA40, NABP2, NALF2, NAT8B, NAT9, NCDN, NDUFA5, NDUFAF1, NDUFAF3, NEAT1,
NEFH, NEFM, NELFA, NELFB, NENF, NEUROD4, NFE2L2, NFKBIA, NHERF1, NIF3L1, NIM1K, NKIRAS1, NLRP6, NMBR, NMNAT2, NMS, NOA1, NOM1, NOP56, NOP58, NPAS4, NPC1, NPDC1, NPM1, NPPA,
NPPB, NR1H3, NR6A1, NRDC, NRIP1, NRSN1, NRXN1, NSFL1C, NSG2, NSL1, NT5C2, NTPCR, NTSR2, NUCLEOLIN, NUDT15, NUP153, NXPH1, NYAP2, OAS1, OAS3, OAZ1, OGA, OGDHL, OLFM3, OPRM1,
OR1E1, OR1E2, OR1I1, OR2Z1, ORM1, ORM2, OS9, OSTM1, OTOP3, P2RX5, P2RX5-TAX1BP3, PACRG, PAQR4, PARD6A, PAXBP1-AS1, PBLD, PCDH8, PCDHA12, PCDHA2, PCDHGA4, PCF11, PCIF1, PCLO, PCSK1, PCSK2,
PDCD1LG2, PDCD7, PDE2A, PDE6D, PECR, PENK, PEX5L, PHF14, PHYHIPL, PIEZO2, PIGB, PIGH, PIM2, PKM, PLA2G4C, PLAGL2, PLBD2, PLEC, PLEKHH3, PLEKHM3, PMAIP1, PNMA2, PNN, PODXL2, POFUT1,
POLDIP3, POLR2A, POLR2B, POU3F1, POU4F2, POU4F3, PPFIA3, PPIL3, PPM1E, PPM1L, PPM1N, PPME1, PPP4R3A, PPP4R3B, PPP6C, PRDX1, PRG3, PRKN, PRLHR, PRMT8, PRSS45P, PRUNE2, PRXL2B, PSD, PSMB7,
PSMD8, PTDSS1, PTMA, PTPN1, PTPRN, PTPRN2, PTPRR, PTPRT, PUM1, PUS3, QSER1, QSOX2, QTRT1, RAB28, RAB37, RAB39A, RAB3C, RAB41, RAB6A, RABEP1, RABGAP1, RACK1, RAD23B, RALY, RAMP2,
RANBP10, RARS1, RASL11A, RBKS, RBM12, RBM39, RBM45, RCC1, RDX, RELB, RELL2, RER1, RESP18, REST, RETSAT, RFTN1, RFX4, RGL4, RGS17, RGS7, RIC3, RIMKLA, RIMS1, RIMS2, RMI1,
RMND5B, RMRP, RNASET2, RNF123, RNF13, RNF151, RNF19B, RNF213, RNU11, RNU12, ROBO3, RPH3A, RPL10A, RPL11, RPL12, RPL13, RPL13A, RPL13AP5, RPL15, RPL17, RPL18, RPL21, RPL21P28, RPL22L1, RPL24,
RPL26, RPL28, RPL29, RPL3, RPL31, RPL35, RPL36, RPL36AL, RPL37A, RPL38, RPL4, RPL5, RPL6, RPL8, RPL9, RPLP0, RPLP1, RPLP2, RPS10, RPS10-NUDT3, RPS12, RPS14, RPS15, RPS17, RPS2,
RPS24, RPS3, RPS3A, RPS4X, RPS5, RPS6, RPS6KA3, RPS7, RPS8, RPSA, RRP15, RSF1, RSL1D1, RTN2, RTN4R, RUBCNL, RUNDC3A, RXFP3, RYR1, S1PR4, SAP30, SARM1, SBNO2, SCAMP5, SCAND1,
SCAP, SCARNA2, SCG2, SCG3, SCGN, SCHIP1, SCN2A, SCN3B, SCRIB, SCRT1, SCRT2, SEC11C, SEC14L5, SEC61B, SEC62, SEPHS1, SERPINA10, SEZ6, SEZ6L, SEZ6L2, SF1, SF3B3, SFT2D1, SFT2D3, SGMS1,
SIX6, SKOR1, SLC15A4, SLC17A6, SLC1A4, SLC1A5, SLC25A13, SLC25A32, SLC26A4, SLC30A6, SLC35B1, SLC35F1, SLC35F4, SLC35G2, SLC36A4, SLC38A12, SLC38A6, SLC39A3, SLC39A9, SLC3A2, SLC4A1AP, SLC68A1, SLC6A5, SLC7A14, SLC8A2,
SLC9A1, SLITRK1, SMPD3, SNAP25, SNHG1, SNHG15, SNHG3, SNHG5, SNHG6, SNHG7, SNHG9, SNORA17A, SNORA17B, SNORA48, SNORA50C, SNORA52, SNORA57, SNORA6, SNORA64, SNORA71D, SNORA78, SNORA9, SNORD101, SNORD104, SNORD110,
SNORD12, SNORD12B, SNORD12C, SNORD15A, SNORD16, SNORD18A, SNORD2, SNORD25, SNORD26, SNORD27, SNORD28, SNORD29, SNORD30, SNORD43, SNORD46, SNORD50A, SNORD50B, SNORD55, SNORD58A, SNORD58B, SNORD68, SNORD88A, SNORD88B, SNORD95, SNORD96A,
SNRPA1, SNRPD1, SNRPG, SNTG1, SNX1, SPAG9, SPHK2, SPINT3, SPIRE2, SRA1, SRRD, SRRM3, SRRM4, SRSF11, SRSF2, SRSF3, SRSF5, SRSF7, SST, ST8SIA3, STAT1, STAT4, STK17A, STK17B, STMN2,
STMN3, STRADB, STXBP5L, STYXL1, SUB1, SUPT7L, SUV39H2, SVOP, SWI5, SYN1, SYNDIG1L, SYNJ1, SYP, SYT14, SYT4, SYT5, SYT6, TAF1D, TAF5, TAF6, TAGAP, TAOK1, TAOK3, TATDN3, TBC1D30,
TBCCD1, TCERG1, TCERG1L, TFRC, THAP9, TIGD1, TIGD3, TIMM44, TKT, TLCD3B, TMBIM6, TMED2, TMEM121B, TMEM131L, TMEM145, TMEM151A, TMEM151B, TMEM169, TMEM179, TMEM179B, TMEM181, TMEM187, TMEM196, TMEM198, TMEM205,
TMEM229A, TMEM238, TMEM242, TMEM41A, TMEM43, TMSB4X, TNFAIP3, TNFRSF4, TNFSF9, TNKS, TNR, TNS2, TOB1, TOB2, TOR1AIP1, TPH2, TRA2B, TRAK2, TRIM4, TRIM67, TRIM9, TRMT5, TRMT6, TRMT61A, TRMU,
TRPC7, TSEN54, TSNAXIP1, TSPOAP1, TTC9B, TTLL11, TUBB2A, TUBGCP4, TUT1, TXN, TXNL4B, UBB, UBC, UBE2D1, UBE2F, UBE2F-SCLY, UCN, UNC13A, UNC45A, UNC80, USP37, USPL1, VDR, VGF, VIL1,
VIP, VPS28, VSTM2L, VSX1, VTI1A, VTRNA1-1, VTRNA1-3, VWC2L, WDR17, WDR20, WDR35, WDR74, WDR89, XKR4, XKR7, XPO1, XTBD1, XYLB, YIF1A, YPEL3, YWHAE, ZBTB10, ZBTB4, ZC3H6, ZDHHC6,
ZEB1, ZEB1-AS1, ZFAS1, ZFP64, ZG16B, ZNF10, ZNF143, ZNF197, ZNF276, ZNF326, ZNF367, ZNF497, ZNF579, ZNF630, ZNF655, ZNF688, ZNF696, ZNF706, ZNF768, ZNF79, ZNFX1, ZNHIT3, ZSCAN29, ZSCAN4, ZSWIM5,
ZSWIM8, ZWILCH
